Gene group: Slc13 family of dicarboxylate/citrate transporters (SLC13)
Species: Drosophila melanogaster
Database: FlyBase gene groups
Identifier: FBgg0000676
Parent terms: subgroup of Transmembrane carrier proteins (SLC)

Members (4):
- CG33934 (uncharacterized protein)
- CG7309 (uncharacterized protein)
- Indy-2 (I'm not dead yet 2)
- Indy (I'm not dead yet)
